GPR1 (Saccharomyces cerevisiae): relations recorded in curated interaction databases

GPR1 interacts with CCR4 (BioGRID) [PMID 29158339]; NAB2 (BioGRID) [PMID 19840948]; NOP9 (IntAct) [PMID 14690591]; PLC1 (BioGRID) [PMID 10514491]; SSA1 (IntAct) [PMID 19536198].